Gene list: PMC9174882-EMMM-14-e15816-s002.xlsx-ThCell GeneSigs-GSE24574 BCL6 HIGH TFH VS NAIVE CD4 TCELL UP
Species: Homo sapiens
Database: Enrichr library Rummagene signatures
Study: PMC9174882, GSE24574
Set type: gene sets mined from supplementary tables of open-access papers
Resource: https://rummagene.com/

Labelled up (196):
ITGB2, CXCR4, CCT6B, CTSK, FOXO4, PPEF2, KLF5, PLXNB3, MICB, VPS11, TRIB2, TFAP4, RBM38, PRDM1, GABARAPL3, KCTD2, SIK1, FXYD3, MMP3, ULK2, KDELR3, PCBP3, CCR8, SOX4, PADI2,
TBC1D9B, TNFAIP3, OR2B6, NPY2R, GUCY2F, MYL2, KCNJ12, PER1, SMR3B, GUCA2A, GYPB, CXCL12, ESR1, CD33, TKT, PCDH7, ALDH2, TRANK1, HIPK2, PAPSS2, IFIH1, TPX2, JUNB, MPZL1, PHKG2,
WWOX, ADRA1A, PIP4K2B, GPSM2, PLD3, AUH, RGS1, PPP2R5D, SEC14L2, PLA2G6, TAOK3, TYR, TREX1, AIP, PIM2, ACR, GATAD1, OPRK1, KCNJ18, XDH, PYGM, GABARAPL1, ERC1, KAT7, GLYAT,
ASIC1, GRHPR, CDH3, THRA, ZMYM3, IMPDH1, FLRT1, MAN2B2, LTB4R, DNAJB1, CDH2, EDN2, CDC25B, KRT20, CDH22, MFNG, MYOC, GPC4, DIO2, DDIT3, CD300C, BLM, UQCR11, H2AC8, MICA,
CIZ1, RRP8, THBD, IRF3, MT2A, CXCR6, ARID4B, EN2, MUC1, CTSH, CHURC1-FNTB, GYPE, ID2, OXT, NAGLU, GPI, SCN7A, ADCY9, MYH11, KAT2A, RPL14, DGCR2, LRCH1, PLA2G4C, MAPK3,
SLC29A2, MED24, INS, ITGA2B, PLIN1, NBAS, H1-4, TXNIP, CTSW, PIEZO1, SC5D, HDGF, NCKIPSD, MAP4K2, TRAF3IP2, LPAR2, AIF1, H2AC4, MT1X, SIGLEC6, FGFR1, PDE6B, ABCC10, FAM161A, THEMIS2,
PRG4, EIF3G, RPS14, FNTB, RECQL5, PIAS3, SPP2, BMPR1B, NCAPD2, UBA7, SPDEF, SIT1, DNAJB2, PIM1, SEC31B, RASA3, PFKL, FCHO1, CPB1, ABR, ITIH4, IL11RA, GYPA, MFGE8, HPGD,
PDCL, DNM3, TSN, CHRDL1, CAPN1, CPZ, FCHSD2, ZBTB25, SIRPA, PARN, HDAC6, LTA4H, ACAA1, FLOT2, TPM2, TMSB10, DHCR7, CA11, RALYL, MAP3K9, CCDC57
